resistance to chemicals: decreased (disodium hydrogenarsenate)
Saccharomyces cerevisiae S288C, Saccharomyces Genome Database phenotype annotations

Parent terms: is a resistance to chemicals: decreased

Genes whose perturbation gives this phenotype (12):
- MKK1 (mitogen-activated protein kinase kinase MKK1): null, classical genetics PMID:32859590
- SWI4 (SBF complex DNA-binding subunit SWI4): null, classical genetics PMID:32859590
- HSP150 (heat shock protein HSP150): null, classical genetics PMID:32859590
- WSC3 (Wsc3p): null, classical genetics PMID:32859590
- MKK2 (putative mitogen-activated protein kinase kinase MKK2): null, classical genetics PMID:32859590
- BCK1 (mitogen-activated protein kinase kinase kinase BCK1): null, classical genetics PMID:32859590
- WSC2 (Wsc2p): null, classical genetics PMID:32859590
- SLT2 (mitogen-activated serine/threonine-protein kinase SLT2): null, classical genetics PMID:32859590
- SLG1 (Slg1p): null, classical genetics PMID:32859590
- MTL1 (Mtl1p): null, classical genetics PMID:32859590
- MID2 (Mid2p): null, classical genetics PMID:32859590
- SWI6 (transcriptional regulator SWI6): null, classical genetics PMID:32859590
